# peroxisomal membrane transport

Organism: Homo sapiens
Source: Harmonizome dataset GO Biological Process Annotations 2023
Set type: biological process
Association: gene-biological process associations from curated gene annotations
Measurement: association by literature curation

The directed movement of substances to, from or across the peroxisomal membrane. (Gene Ontology, GO_0015919)

Genes (18):
ABCD1 ABCD2 ABCD3 ABCD4 PEX1 PEX10 PEX12 PEX14 PEX16 PEX19 PEX2 PEX26 PEX3 PEX5 PEX6 PEX7 RAB8B TRIM37

Link: http://amigo.geneontology.org/amigo/term/GO_0015919
